Bipolar cell, Nerve
Mus musculus, CellMarker 2.0

Cell Ontology: CL:0000752
Papers: Gbx4 Identifies Two Amacrine Cell Subtypes with Distinct Molecular, Morphological, and Physiological Properties. Cell reports 2020 (PMID 33207201)
Tissue: Nerve
Condition: normal

Marker genes (1):
- Vsx2 (visual system homeobox 2): reported as Chx10; experiment (PMID 33207201)
